Organism: Homo sapiens
Source: DSigDB
Evidence: ChEMBL activity

Targets (3):
- HSD17B10 (hydroxysteroid 17-beta dehydrogenase 10): Potency 316.2 nM; Potency 10000.0 nM
- THPO (thrombopoietin): Potency 12589.3 nM
- TSHR (thyroid stimulating hormone receptor): Potency 31622.8 nM

Compound: CHEMBL407489
